Organism: Homo sapiens
Source: Gene Ontology annotations
Aspect: biological process
Evidence codes: IEA electronic annotation; IMP mutant phenotype

Genes annotated directly (1):
- PAX6 (paired box 6): involved in, IMP PMID:20592023; IEA

GO term: pancreatic A cell development
The process whose specific outcome is the progression of a pancreatic A cell over time, from its formation to the mature structure. A pancreatic A cell is a cell in the pancreas that secretes glucagon.
Identifier: GO:0003322
Synonyms: pancreatic alpha cell development
Parent terms: is a epithelial cell development; part of pancreatic A cell differentiation
